Organism: Homo sapiens
Source: Gene Ontology annotations
Aspect: cellular component
Further genes annotated only to more specific terms: 437
Evidence codes: IBA biological aspect of ancestor; IDA direct assay; IEA electronic annotation; IMP mutant phenotype; ISS sequence or structural similarity

Genes annotated directly (36):
- DYNC2LI1 (dynein cytoplasmic 2 light intermediate chain 1): located in, ISS; IEA
- HFE (homeostatic iron regulator): located in, IDA PMID:15880641
- REN (renin): located in, IDA (part of epithelial cell of distal tubule; part of collecting duct of renal tubule) PMID:26322847
- CA2 (carbonic anhydrase 2): is active in, IBA | located in, IDA PMID:14675051
- DUOX2 (dual oxidase 2): located in, IDA (part of epithelial cell of thyroid gland) PMID:25761904
- EZR (ezrin): is active in, IBA | located in, IDA PMID:12082081; IEA
- IFIT5 (interferon induced protein with tetratricopeptide repeats 5): located in, IDA PMID:23317505
- ENPEP (glutamyl aminopeptidase): located in, ISS; IEA
- MSN (moesin): is active in, IBA | located in, IDA PMID:12082081; IEA
- PTCH1 (patched 1): located in, IDA (part of kidney collecting duct epithelium) PMID:17850284
- CLIC4 (CLIC family member 4): located in, IDA PMID:14569596
- C5AR1 (complement C5a receptor 1): located in, IDA PMID:22496247
- ARHGEF18 (Rho/Rac guanine nucleotide exchange factor 18): located in, IDA PMID:22006950
- SVBP (small vasohibin binding protein): is active in, IBA | located in, IDA PMID:20736312
- NF2 (NF2, moesin-ezrin-radixin like (MERLIN) tumor suppressor): is active in, IBA | located in, IEA
- ATP6V0A4 (ATPase H+ transporting V0 subunit a4): located in, IDA PMID:14638902; IDA PMID:14675051; IEA
- RDX (radixin): is active in, IBA | located in, IEA
- SLC1A1 (solute carrier family 1 member 1): located in, IDA PMID:27358480
- LDLR (low density lipoprotein receptor): located in, ISS (part of obsolete absorptive cell; part of ileum); IEA
- SLC11A2 (solute carrier family 11 member 2): located in, IDA PMID:15880641
- VASH1 (vasohibin 1): located in, IDA PMID:20736312
- AQP8 (aquaporin 8): located in, IDA PMID:12801959
- VCAM1 (vascular cell adhesion molecule 1): located in, IDA PMID:12082081
- ITPR3 (inositol 1,4,5-trisphosphate receptor type 3): located in, ISS PMID:8288584
- SIPA1L3 (signal induced proliferation associated 1 like 3): located in, IMP PMID:26231217
- MIR181A2 (microRNA 181a-2): located in, IDA (part of epithelial cell of distal tubule; part of collecting duct of renal tubule) PMID:26322847
- USH1C (USH1 protein network component harmonin): located in, IDA PMID:10209257
- C5AR2 (complement C5a receptor 2): located in, IDA PMID:22496247
- TJP1 (tight junction protein 1): located in, IDA PMID:22006950
- EMP2 (epithelial membrane protein 2): located in, ISS; IEA
- CLCN5 (Cl-/H+ antiporter 5): located in, IDA PMID:14675051
- AQP1 (aquaporin 1 (Colton blood group)): located in, IDA PMID:14675051
- EPB41L4B (erythrocyte membrane protein band 4.1 like 4B): is active in, IBA | located in, IDA PMID:22006950
- DPEP1 (dipeptidase 1): located in, IDA PMID:20824289
- DUOXA2 (dual oxidase maturation factor 2): located in, IDA (part of epithelial cell of thyroid gland) PMID:25761904
- NHERF4 (NHERF family PDZ scaffold protein 4): located in, IDA PMID:11950846; IDA PMID:19088451

Genes annotated directly: located in, IEA (53):
ABCB11, ABCG5, ACP3, ACTG1, ACVR1, ADCY10, ADGRF5, AMN, ATP6V1C1, BYSL, CD36, CDC42, CDHR2, CETN2, CHL1, CRB3, CTNNB1, CUBN, DCHS1, DCHS2, DVL2, DYNC2H1, EDAR, FAP, FAT4,
FZD3, FZD6, HOMER1, HOMER2, ITGA8, JAG1, KNCN, LGMN, LRP2, MGAM, MGAM2, MYL12B, NEDD1, NHERF1, NUMB, PARD6B, PCM1, PDZK1, PDZK1P1, PLAT, PRKCI, SI, SLC25A27, SLC4A9, SLC7A11,
SPP1, SRR, TUBG1

Genes annotated directly: is active in, IEA (6):
CRB1, CRB2, IRF6, KCNQ1, PALS1, SERPINB5

Genes annotated directly: is active in, IBA (4):
MPDZ, FRMPD2, CDH2, PATJ

GO term: apical part of cell
The region of a polarized cell that forms a tip or is distal to a base. For example, in a polarized epithelial cell, the apical region has an exposed surface and lies opposite to the basal lamina that separates the epithelium from other tissue.
Identifier: GO:0045177
Synonyms: apical region of cell
Parent terms: is a cellular anatomical structure
Child terms with annotated genes: brush border (111); apical plasma membrane (438); apical cytoplasm (4); basal body patch (1)
